Organism: Mus musculus
Source: Rat Genome Database disease ontology annotations
Evidence codes: IAGP association of genotype and phenotype; ISO sequence orthology

Genes annotated directly (1):
- Fam161a (family with sequence similarity 161, member A): IAGP from MouseDO; ISO from OMIM; ISO from ClinVar PMID:16199547

Disease: retinitis pigmentosa 28
A retinitis pigmentosa that has material basis in mutation in the FAM161A gene on chromosome 2p15.
Identifier: DOID:0110365
Synonyms: FAM161A-related condition; FAM161A-RELATED DISORDERS; retinitis pigmentosa type 28; RP28
Parent terms: is a autosomal recessive disease; is a retinitis pigmentosa
